Transcription factor: ANKZF1 (ankyrin repeat and zinc finger peptidyl tRNA hydrolase 1)
Species: Homo sapiens
Database: ChEA3 tissue library, innate immunity
Content: genes co-expressed with the factor in samples of this tissue

Co-expressed genes (300):
ZNF420, POLM, ZNF43, PDCD2L, ZNF280D, HIBCH, ZNF713, MOK, RNF121, TSLIG2, RP11-599B13.6, ERCC3, CRLF3, LRRC37A5P, PCYOX1, RP11-324E6.4, AC002429.4, KRT18P53, FGFR3P1, RP11-737G21.1, RP11-25D10.1, RPL7AP13, OR5BM1P, RP11-703P11.1, CTD-2008P7.7,
AC009161.1, RP11-196I18.2, YME1L1P1, IGHVIII-67-2, MSH6, RP11-66B24.3, RP11-432M8.10, RP11-598F17.2, MAST3, AC063956.1, AC063956.2, RP11-568A7.1, RP11-744J10.2, TOMM22P6, AC000111.5, RP11-417P24.1, RP11-776K3.1, RP11-179G8.1, RP11-359P18.8, RP11-413N13.1, RBM22P7, RP11-225B17.1, RP11-617O8.1, AC009969.1, PRAMEF11,
CTD-2194M22.1, RP11-121C1.1, RP11-591L14.2, RP4-655L22.5, PHKG1P4, RP1-225L15.1, RP11-218D6.3, DEFB117, CT47A10, CT47A2, CT47A3, CT47A4, CT47A5, CT47A8, CT47A9, DEFB112, RP11-359P18.2, RP5-1021I20.7, RP11-134C1.1, RP13-34L8.7, RP11-359P18.5, RP11-292K15.1, RP11-313I2.13, RPL12P3, MTND4LP19,
KRTAP19-6, RP11-82O2.2, COX6CP5, DEFB106A, AC004386.3, RP11-31A23.1, RP11-421H10.2, RP11-541G7.4, RPS27P18, SS18L2P2, CTD-2151A2.2, RP11-432M8.21, RP11-736N17.9, OR2AS2P, RP1-197O17.3, RP11-944L7.6, RP13-177J6.4, AC005042.3, PIGQP1, MTCO1P52, LCE4A, RP11-163I18.2, LL22NC03-23C6.15, MTND4LP16, RP11-666A1.7,
RP11-993B23.1, RP11-42L13.2, RP11-467L19.6, RP13-60P5.2, GS1-466O4.2, RP11-31H15.2, RP11-434J24.3, RP11-510N19.3, AC009491.1, AL133475.1, CYP2C60P, IGLV3-26, RP11-369J21.11, RP11-716D19.1, IGLL4P, ABC12-47043100G14.2, AC005042.1, AC005176.1, AC006499.9, AC007322.5, AC008622.1, AC008641.1, AC009121.1, AC009947.5, AC010086.5,
AC010141.8, AC010518.2, AC011380.1, AC012363.1, AC015818.6, AC016734.1, AC017019.1, AC018902.1, AC022210.1, AC026449.1, AC055866.1, AC069499.1, AC073130.2, AC087499.8, AC091304.1, AC098784.1, AC104581.1, AC105009.1, AC126407.1, AC137675.1, AL049872.1, AL135842.1, AL138751.1, AL158839.1, AL356135.1,
AP001506.1, AP001888.1, BPY2DP, BRK1P2, BTG4P1, CDY11P, CDY19P, CDY8P, CH17-184J24.2, CH17-184J24.3, CH17-184J24.4, CH17-184J24.5, CH17-220P3.1, CH17-220P3.2, CH17-220P3.3, COX6B1P7, CR759815.1, CR847794.1, CT476828.1, CT476828.10, CT476828.12, CT476828.13, CT476828.14, CT476828.15, CT476828.16,
CT476828.17, CT476828.18, CT476828.19, CT476828.2, CT476828.23, CT476828.24, CT476828.25, CT476828.3, CT476828.4, CT476828.6, CT476828.7, CT476828.8, CT476828.9, CTD-2026D23.1, CTD-2031P19.4, CYP3A137P, CYP4A43P, DUX4L1, DUX4L2, DUX4L3, DUX4L5, DUX4L6, FAM197Y1P, FCF1P9, GPM6BP1,
GPM6BP2, GPM6BP3, GU182339.6, GU182343.5, GU182353.5, GU182354.3, GU182354.5, GU182355.5, GU182358.3, HSFY6P, HSFY7P, HSFY8P, IGHD1-1, IGHD1-14, IGHD1-20, IGHD1-26, IGHD1-7, IGHD1OR15-1A, IGHD1OR15-1B, IGHD2-21, IGHD3OR15-3A, IGHD3OR15-3B, IGHD4-11, IGHD4-17, IGHD4-23,
IGHD4-4, IGHD4OR15-4A, IGHD4OR15-4B, IGHD5-12, IGHD5-18, IGHD5-24, IGHD5-5, IGHD5OR15-5A, IGHD5OR15-5B, IGHD6-13, IGHD6-19, IGHD6-25, IGHD6-6, IGHD7-27, IGHV1OR16-2, IGHVII-15-1, IGHVII-40-1, IGHVII-53-1, IGHVII-67-1, IGHVIII-22-2, IGHVIII-25-1, IGHVIII-26-1, IGHVIII-5-1, IGKV2-36, KRTAP19-11P,
KRTAP5-14P, KRTAP9-10P, KRTAP9-11P, LA16C-60G3.5, MICG, MTCO1P35, MTND1P12, NMTRS-TGA3-1, OR2U2P, OR8I4P, PLA2G12AP2, PRAMEF28P, RAB9AP5, RP1-138A5.2, RP1-232L24.5, RP1-37N7.7, RP1-52J10.9, RP1-60G11.1, RP1-66C13.2, RP1-85D24.4, RP1-91N13.1, RP11-1236K1.11, RP11-139F9.1, RP11-1437A8.7, RP11-143N13.3,
RP11-144A16.5, RP11-145M9.2, RP11-147B8.3, RP11-157B13.10, RP11-167H9.1, RP11-175M2.1, RP11-17E15.1, RP11-1J4.1, RP11-23E10.5, RP11-23E10.7, RP11-244B22.7, RP11-248E9.1, RP11-248E9.4, RP11-279O22.1, RP11-284H12.1, RP11-289I10.3, RP11-295P22.3, RP11-303G3.10, RP11-309H21.4, RP11-324E6.8, RP11-32B5.4, RP11-356K22.1, RP11-370P15.1, RP11-373F14.1, RP11-386D6.3
